Organism: Homo sapiens
Source: DISEASES (Jensen lab), knowledge channel; confidence from 1 to 5

Genes annotated directly (1):
- COG4 (component of oligomeric golgi complex 4): confidence 5, MedlinePlus

Term: Saul-Wilson syndrome
A bone development disease characterized by early developmental delay primarily involving speech, distinct facial features, short stature, brachydactyly, clubfoot deformities, cataracts, and microcephaly that has material basis in heterozygous mutation in the COG4 gene on chromosome 16q22.1.
Identifier: DOID:0111673
Synonyms: MICROCEPHALIC OSTEODYSPLASTIC DYSPLASIA; microcephalic osteodysplastic dysplasia, Saul-Wilson type; SWILS
Parent terms: is a autosomal dominant disease; is a osteochondrodysplasia
